# BMP Signaling Pathway (GO:0030509)

Organism: Homo sapiens
Source: Enrichr library GO Biological Process 2026
Set type: genes annotated to a Gene Ontology biological process
Resource: http://www.geneontology.org/

Genes (54):
ACVR1, ACVR2A, ACVR2B, ACVRL1, AMHR2, BMP10, BMP2, BMP4, BMP5, BMP6, BMP7, BMP8A, BMP8B, BMPR1A, BMPR1B, BMPR2, CHRD, DDX5, DLX5, ENG, GDF1, GDF2, GDF3, GDF5, GDF6,
GDF7, HFE, HIVEP1, HJV, LEFTY1, LEFTY2, MAPK3, MEGF8, PDCD4, POU5F1, PPARG, RGMA, RGMB, RUNX2, SACK1G, SCX, SLC39A5, SMAD1, SMAD4, SMAD5, SMAD6, SMAD9, SMURF1, TGFBR3, TMEM100,
TMEM119, USP15, USP9X, USP9Y
